# ceh-30 (Homeobox protein ceh-30)

Organism: Caenorhabditis elegans
Source: TFLink, small- and large-scale evidence

Targets (65):
atp-1, atx-2, cdc-48.1, cox-6B, cyc-2.1, dld-1, dnj-19, dnj-29, drr-2, eef-1A.1, eif-3.B, eif-3.J, ekl-4, exos-3, fld-1, gpap-1, his-1, hmg-1.1, hsp-16.1, ifet-1, impt-1, ins-39, ints-4, knl-3, lrk-1,
mcrs-1, mrps-28, nhr-12, nhr-47, nlp-4, nspc-17, pck-2, pcn-1, plrg-1, rde-10, rfc-4, rnf-121, rnp-6, rpb-11, rpl-15, rpl-18A, rpl-3, rpl-31, rpl-35, rpl-37A, rpl-7A, rps-20, rps-28, rps-3A, rsr-1,
sar-1, set-16, set-21, set-26, smu-1, sre-23, sri-5, swsn-3, ubxn-2, usp-39, usp-48, vha-8, vps-28, vps-37, xpb-1
